sodium ion transport
Danio rerio, FishEnrichr library Phenotype GeneRIF Predicted zscore

Set type: genes predicted for the term from their co-expression with genes already linked to it

Genes (55):
msrb3 vdac2 foxo4 dio1 rnf207b mustn1b rhbg ndrg4 gapdh snap25a dmxl2 slc2a2 nppb gpx4a fxyd3 ahr2 il6st gja1b cmlc1 chd5 myo18aa cntn1b robo2 fabp7a tnnt2a
zbtb4 pgk1 ppp2r3a s100b st3gal7 ttpa slc1a2b styxl2 mlc1 kif1b ccdc136b f10 s1pr1 hspb7 slco1d1 clcn2b hsd17b4 rbp4 hspb11 nppa shbg clstn1 macf1a sptan1 gas6
mbpa cdkn1d gpib cobl eno2
